Organism: Homo sapiens
Source: Harmonizome dataset Pathway Commons Protein-Protein Interactions
Set type: interacting protein
Association: protein-protein associations from low-throughput or high-throughput protein-protein interaction data
Measurement: association by data aggregation

Genes (60):
ABRAXAS2, ACACB, ACCS, ANKRD28, ANKRD44, APC, APP, ARHGEF2, CALCOCO2, CAND1, CCDC85B, CEP192, CUL1, CUL2, CUL3, CUL4B, DCUN1D1, DGCR6, DNAJB1, ENTR1, EPS8, FAM193A, FAS, GCC1, HECTD1,
HIF1AN, IFT20, KRI1, MAGED1, MTMR3, NEK4, NFATC4, NOTCH2, PLEKHG1, PPP1R9A, PPP1R9B, PPP6C, PPP6R1, PPP6R2, RAD21, RASSF8, RCN2, RHOXF2, SEC16A, SHKBP1, SMC1A, SMC3, SNX18, TBK1, TBKBP1,
TCEA2, TRAF2, TRIM27, TRIM29, TRIM41, TUBGCP4, UBR5, USHBP1, USP10, VCP

Gene set: FBF1
Fas (TNFRSF6) binding factor 1.  (NCBI Entrez Gene Database, 85302)
Link: http://www.ncbi.nlm.nih.gov/gene/85302
